# regulation of early endosome to late endosome transport

Organism: Bos taurus
Source: Gene Ontology annotations
Aspect: biological process
Evidence codes: IEA electronic annotation

Any process that modulates the frequency, rate or extent of early endosome to late endosome transport.

Genes annotated directly: involved in, IEA (6):
- CHMP3 (charged multivesicular body protein 3)
- DNAJC13 (DnaJ heat shock protein family (Hsp40) member C13)
- LOC101905399 (dual specificity mitogen-activated protein kinase kinase 1-like)
- MAP2K1 (mitogen-activated protein kinase kinase 1)
- MAP2K2 (mitogen-activated protein kinase kinase 2)
- SRC (SRC proto-oncogene, non-receptor tyrosine kinase)

Further genes annotated to more specific terms (6):
- EZR (ezrin)
- MSN (moesin)
- PTPN23 (protein tyrosine phosphatase non-receptor type 23)
- RAB21 (RAB21, member RAS oncogene family)
- RDX (radixin)
- SNX12 (sorting nexin 12)

Identifier: GO:2000641
Parent terms: is a regulation of intracellular transport; is a regulation of vesicle-mediated transport
Regulates: regulates early endosome to late endosome transport
Child terms with annotated genes: negative regulation of early endosome to late endosome transport (1); positive regulation of early endosome to late endosome transport (5)
